# UAUAUAU

Organism: Gallus gallus
Source: miEAA, miRBase Seed family mature

microRNAs (1):
gga-miR-190a-3p
